Organism: Homo sapiens
Source: DisGeNET, all sources
Class: Neoplastic Process

Score below 0.1, mostly text-mined (30):
- HRAS (HRas proto-oncogene, GTPase)
- KRAS (KRas proto-oncogene, GTPase)
- DNAI7 (dynein axonemal intermediate chain 7)
- NR1I2 (nuclear receptor subfamily 1 group I member 2)
- BRAF (B-Raf proto-oncogene, serine/threonine kinase)
- RUNX3 (RUNX family transcription factor 3)
- CD44 (CD44 molecule (IN blood group))
- CDKN2A (cyclin dependent kinase inhibitor 2A)
- CYP2B6 (cytochrome P450 family 2 subfamily B member 6)
- EEF1A1 (eukaryotic translation elongation factor 1 alpha 1)
- ERCC1 (ERCC excision repair 1, endonuclease non-catalytic subunit)
- F2R (coagulation factor II thrombin receptor)
- F2RL1 (F2R like trypsin receptor 1)
- HMOX1 (heme oxygenase 1)
- MGMT (O-6-methylguanine-DNA methyltransferase)
- RPL36A (ribosomal protein L36a)
- TP53 (tumor protein p53)
- UPP1 (uridine phosphorylase 1)
- PPIG (peptidylprolyl isomerase G)
- TP53I3 (tumor protein p53 inducible protein 3)
- POLI (DNA polymerase iota)
- PTPN23 (protein tyrosine phosphatase non-receptor type 23)
- POLM (DNA polymerase mu)
- ERRFI1 (ERBB receptor feedback inhibitor 1)
- SLC52A1 (solute carrier family 52 member 1)
- MRPL41 (mitochondrial ribosomal protein L41)
- SLC52A2 (solute carrier family 52 member 2)
- LAS1L (LAS1 like ribosome biogenesis factor)
- PWAR1 (Prader Willi/Angelman region RNA 1)
- C18orf54 (chromosome 18 open reading frame 54)

Disease: Adenoma of lung
UMLS: C0345964
